Organism: Homo sapiens
Source: Harmonizome dataset COSMIC Cell Line Gene CNV Profiles
Set type: cell line
Association: gene-cell line associations by copy number variation of gene across cell lines
Measurement: copy number variation by microarray

High copy number (509):
KLHDC3, SRF, DNPH1, MEA1, ELF2, KLC4, CUL9, PEX6, PTK7, CNPY3, GNMT, PPP2R5D, RRP36, MRPL2, IGSF11, CUL7, PTCRA, MRPS18A, MAD2L1BP, POLH, ANKRD66, SLC25A27, DRC5, DLK2, LRRC73,
XPO5, SLC35B2, CAPN11, ADGRF5, TDRD6, MPPE1, DHH, HSP90AB1, MRPL14, TNFRSF21, TMEM63B, TJAP1, C1QL4, SLC29A1, SLC22A7, PRPH, MIR4642, MIR4647, TROAP, ZNF318, CRIP3, LINC03040, SPATS2, ENPP5, VEGFA,
CHMP1B, RSPH9, AARS2, ENPP4, PLA2G7, DNAJC22, TTBK1, ANKRD62, IMPA2, KMT2D, RCAN2, LMBR1L, YIPF3, CD2AP, SPATS1, CDC5L, C18orf61, MEP1A, POLR1C, TUBA1A, TUBA1B, CYP39A1, TMEM151B, ADGRF1, TUBA1C,
NFKBIE, ABCC10, RHEBL1, GTPBP2, DRC2, ARF3, ATP6V0CP3, PRKAG1, MC5R, DDN, MIMS1, RND1, TBCC, CLIC5, PEX39, MIR4526, FKBP10, FKBP11, BICRAL, WNT1, RNMT, RPL7L1, PRPH2, GNAL, NT5C3B,
WNT10B, DDX23, CIDEA, APCDD1, RAB12, CEP76, SPIRE1, PRELID3A, EIF1, HAP1, NAPG, KRT42P, MC2R, KRT16, KRT17, TUBB6, SUPT3H, AFG3L2, PSMG2, MIR5190, MIR586, GAST, PTPN2, P3H4, SEH1L,
PIPOX, BFSP1, UNC5CL, SLC25A52, LDLRAD4-AS1, TREM1, TREM2, RALBP1, PCSK2, SNRPB2, VAPA, TREML5P, ADCY10P1, TRAPPC8, NDUFV2, TSPO2, TWSG1, OARD1, CEP192, UBR2, LDLRAD4, ANKRD12, JUP, MYO18A, APOBEC2,
PPP4R1, TREML2, NFYA, TREML1, TXNDC2, TREML3P, RAB31, TREML4, FRS3, DGAT2, PRICKLE4, SEZ6, TOMM6, LOC283214, EMSY, NCR2, TRERF1, LRFN2, MIR4641, MDFI, OTOR, TDRG1, LOC100192426, FOXP4, TFEB,
WNT11, LINC00951, PGC, GUCA1B, RPS3, USP49, C6orf132, PPHLN1, MAP6, UVRAG, MRPS10, MOGAT2, ACER3, GUCA1A, MED20, ZCRB1, LRRC32, THAP12, SERPINH1, CAPN5, OMP, BYSL, SNORD15A, PRICKLE1, KLHL35,
PHF12, PTPRM, SNORD15B, B3GNT6, NEU3, GDPD5, GUCY2EP, MIR326, PPME1, TAF8, UCP3, UCP2, TPBGL, TSKU, DNAJB13, CCND3, MYO7A, ARRB1, P4HA3, FSBP, GEM, OR2AT4, SLCO2B1, RAD54B, SPCS2,
XRRA1, VIRMA, CDH17, PGM2L1, GDPD4, TENM4, THRSP, NARS2, KCTD21, NDUFC2, LOC100288748, ALG8, KCTD14, USP35, NDUFC2-KCTD14, PAK1, BAALC, DPY19L4, KCNE3, AAMDC, POLD3, LIPT2, INTS8, CLNS1A, TRIQK,
MIR3151, ESRP1, RSF1, AQP11, FZD6, LINC02906, TSPYL5, GAB2, CCNE2, GDF6, UQCRB, MIR3150B, PTDSS1, FLJ46284, ATP6V1C1, MIR3150A, LOC100500773, TP53INP1, NDUFAF6, RUNX1T1, CTHRC1, RIPK2, CPNE3, SDC2, CPQ,
SLC25A32, PLEKHF2, KLF10, MIR5680, REXO1L2P, NCALD, RMDN1, CNGB3, UBR5, OSGIN2, ATP6V0D2, OTUD6B, PSKH2, AZIN1, SLC7A13, RRM2B, DCAF13, CFAP418, WWP1, MIR4661, PIP4P2, CALB1, DECR1, LINC00534, SLC26A7,
NBN, ODF1, CNBD1, DCSTAMP, LRP12, ZC2HC1A, PKIA, IL7, DPYS, LOC101241902, HEY1, MRPS28, STMN2, ZBTB10, PAG1, RSPO2, SYBU, ENY2, RIMS2, TPD52, MIR5708, TRHR, EMC2, EIF3E, NUDCD1,
ZNF704, PKHD1L1, EBAG9, TMEM74, ZFPM2, KCNV1, ANGPT1, ABRA, OXR1, MIR3610, RAD21, RAD21-AS1, UTP23, EIF3H, AARD, LINC00536, SLC30A8, MED30, COLEC10, TNFRSF11B, MAL2, ENPP2, DSCC1, SAMD12-AS1, TAF2,
CCN3, PGAP3, MIR4728, GRB7, EXT1, ERBB2, MIEN1, IKZF3, SACK1A, SAMD12, SACK1A-AS1, ZHX2, DERL1, DEPTOR, MIR4663, C8orf76, KLHL38, RNF139, NTAQ1, ATAD2, SNTB1, HAS2, MTBP, HAS2-AS1, ZHX1,
FBXO32, TYW2, NDUFB9, ANXA13, TMEM65, MTSS1, TATDN1, FER1L6-AS1, COL14A1, MRPL13, FAM91A1, SNORA31, ZNF572, SQLE, WASHC5, FER1L6, NSMCE2, TRIB1, LINC00861, LRATD2, ANKRD20A11P, POTED, MIR3156-3, ANKRD18A, FAM201A,
FAM95C, CNTNAP3, IGFBPL1, ALDH1B1, SLC36A4, OR7E2P, TMEM135, MTNR1B, LOC100506368, FZD4, ANKRD30BP2, PRSS23, LOC642414, TRIM49, CCDC81, ME3, GRM5, HIKESHI, EED, PIEZO2, GRM5-AS1, TRIM53AP, NOX4, TRIM64, TRIM49C,
FOLH1B, TRIM49D2, UBTFL1, AQP4-AS1, KCTD1, CHST9, TRIM64B, AQP4, TRIM77, RUNX2, CHORDC1, RAB38, NAALAD2, MIR302F, TYR, MIR5692A1, MIR4490, BANF2, KIF16B, PICALM, RRBP1, CREBZF, TMEM126A, TMEM126B, CCDC83,
FAT3, CCDC89, DSTN, TTR, LOC100652770, SYTL2, DSG2, B4GALT6, CTSC, FAM181B, DSC3, DSG1, DSG3, DSG4, DSC2, CDH2, DSC1, PCF11, PRCP, CCDC90B, ANKRD42, MACROD2, DLG2, MIR4300, SNORA70E,
RAB30, C2CD3, PCAT1, MIR708, SNORD5, MIR5579, MIR4696, RNF169, CHRDL2, MIR1206, LRRC69, CA3, CA2, RBIS, E2F5, MIR1207, MIR1205, MIR1208, CA1, CA13, TMEM64, NECAB1, LRRCC1, INTS4, RALYL,
LINC02912, CCAT1, POU5F1B, MIR2053, CSMD3, TRPS1, SNORD112, MIR1204, PVT1

Low copy number (38):
MUCL1, NCKAP1L, PDE1B, LACRT, GLYCAM1, PPP1R1A, MICA, MICB, DCD, HLA-B, HCP5, HCG26, MUC19, LRRK2, RACGAP1P1, SLC2A13, SLC38A1, REDIC1, IRAK4, RNY5, PUS7L, PLEKHA8P1, TWF1, ABCD2, ADAMTS20,
KIF21A, ALG10B, CPNE8, NELL2, TMEM117, ARID2, ANO6, DBX2, SCAF11, SLC38A2, LINC00938, DIAPH2, STS

Gene set: OE19
